decreased size of the otic capsule
Xenopus laevis, Xenbase phenotype annotations

An abnormal reduction in the size of the otic capsule.

Identifier: XPO:0128843
Synonyms: abnormally small otic capsule

Genes whose perturbation gives this phenotype (4):
- six1.L (SIX homeobox 1 L homeolog): mRNA injection PMID:31980437
- six1.S (SIX homeobox 1 S homeolog): mRNA injection PMID:31980437
- sobp.L (sine oculis binding protein homolog L homeolog): mRNA injection PMID:34414417
- sobp.S (sine oculis binding protein homolog S homeolog): mRNA injection PMID:34414417
